Compound: DIHYDROERGOCRYPTINE
Species: Homo sapiens
Database: Probes & Drugs

Targets (4):
- HTR7 (5-hydroxytryptamine receptor 7): antagonist; biochemical pActivity 6.51
- ADRA1A (adrenoceptor alpha 1A): biochemical pActivity 8.38
- HTR2B (5-hydroxytryptamine receptor 2B): biased agonist; biochemical pActivity 7.48
- HTR6 (5-hydroxytryptamine receptor 6): biochemical pActivity 6.79
